Apoptosis suppressors, FerrDb: gene and evidence
Organism: Homo sapiens

FGG: GOBP: negative regulation of apoptotic process [FGG inhibits Apoptosis; go]
FGB: GOBP: negative regulation of apoptotic process [FGB inhibits Apoptosis; go]
FGA: GOBP: negative regulation of apoptotic process [FGA inhibits Apoptosis; go]
RNF157: GOBP: negative regulation of apoptotic process [RNF157 inhibits Apoptosis; go]
SYNGAP1: GOBP: negative regulation of apoptotic process [SYNGAP1 inhibits Apoptosis; go]
DLX1: GOBP: negative regulation of apoptotic process [DLX1 inhibits Apoptosis; go]
ZNF385A: GOBP: negative regulation of apoptotic process [ZNF385A inhibits Apoptosis; go]
SEMA3E: GOBP: negative regulation of apoptotic process [SEMA3E inhibits Apoptosis; go]
AREL1: GOBP: negative regulation of apoptotic process [AREL1 inhibits Apoptosis; go]
ADAM8: GOBP: negative regulation of apoptotic process [ADAM8 inhibits Apoptosis; go]
IGBP1: GOBP: negative regulation of apoptotic process [IGBP1 inhibits Apoptosis; go]
SLC46A2: GOBP: negative regulation of apoptotic process [SLC46A2 inhibits Apoptosis; go]
AKR1A1: GOBP: negative regulation of apoptotic process [AKR1A1 inhibits Apoptosis; go]
PINK1: GOBP: negative regulation of apoptotic process [PINK1 inhibits Apoptosis; go]
ISL1: GOBP: negative regulation of apoptotic process [ISL1 inhibits Apoptosis; go]
CARD14: GOBP: negative regulation of apoptotic process [CARD14 inhibits Apoptosis; go]
ACTC1: GOBP: negative regulation of apoptotic process [ACTC1 inhibits Apoptosis; go]
BIRC2: GOBP: negative regulation of apoptotic process [BIRC2 inhibits Apoptosis; go]
PDPK1: GOBP: negative regulation of apoptotic process [PDPK1 inhibits Apoptosis; go]
BIRC3: GOBP: negative regulation of apoptotic process [BIRC3 inhibits Apoptosis; go]
OGG1: GOBP: negative regulation of apoptotic process [OGG1 inhibits Apoptosis; go]
CLN3: GOBP: negative regulation of apoptotic process [CLN3 inhibits Apoptosis; go]
EDNRB: GOBP: negative regulation of apoptotic process [EDNRB inhibits Apoptosis; go]
DHRS2: GOBP: negative regulation of apoptotic process [DHRS2 inhibits Apoptosis; go]
BABAM2: GOBP: negative regulation of apoptotic process [BABAM2 inhibits Apoptosis; go]
